# chondrocranium

Organism: Mus musculus
Source: Alliance of Genome Resources curated wild-type expression
Aspect: anatomical structure
Further genes annotated only to more specific terms: 442

Genes expressed here (305):
- Acaa1a: (TS23, RNA in situ) PMID:21267068
- Acaa1b: (TS23, RNA in situ) PMID:21267068
- Acadvl: (TS23, RNA in situ) PMID:21267068
- Acat2: (TS23, RNA in situ) PMID:21267068
- Acot13: (TS23, RNA in situ) PMID:21267068
- Acp1: (TS23, RNA in situ) PMID:21267068
- Acp5: (TS26, RT-PCR) PMID:31202927; (TS28, RT-PCR) PMID:20440000
- Acsl1: (TS23, RNA in situ) PMID:21267068
- Adam8: (TS22, RNA in situ) PMID:15580619
- Add3 (adducin 3): (TS23, RNA in situ) PMID:21267068
- Adgrd1: (TS28, RT-PCR) PMID:31202927
- Akt1: (TS27, western) PMID:19389359
- Akt2: (TS27, western) PMID:19389359
- Akt3 (Akt serine/threonine kinase 3): (TS27, western) PMID:19389359
- Aldoc: (TS28, RT-PCR) PMID:31202927
- Alpl: (TS25, RT-PCR) PMID:22093826; (TS27, RT-PCR) PMID:33824347; 1 more
- Alx3: (TS20, RNA in situ) PMID:9676189
- Amhr2: (TS28, RT-PCR) PMID:31202927
- Ankrd11: (TS27, immunohistochemistry) PMID:33996804
- Ankrd37: (TS28, RT-PCR) PMID:31202927
- Ano6: (TS22, RNA in situ) PMID:22936354; (TS27, RT-PCR) PMID:22936354; 2 more
- Antxr1: (TS28, RT-PCR) PMID:32244499; (TS27, RT-PCR) PMID:32244499
- Arl15: (TS20, knock-in reporter) PMID:37773757
- Arl6: (TS20, immunohistochemistry) PMID:27170093
- Bambi: (TS23, RNA in situ) PMID:21267068
- Bcl2a1a: (TS28, RT-PCR) PMID:31202927
- Bcl2a1d: (TS28, RT-PCR) PMID:31202927
- Bglap: (TS25, RT-PCR) PMID:19389359; (TS25, RT-PCR) PMID:22093826; 12 more
- Bglap2: (TS28, RT-PCR) PMID:18487609; (TS26, RNA in situ) PMID:19073177; 11 more
- Bglap3: (TS28, RT-PCR) PMID:31202927; (TS26, RT-PCR) PMID:31202927
- Bmp2 (bone morphogenetic protein 2): (TS20, RNA in situ) PMID:17066377
- Bmp3: (TS20, RNA in situ) PMID:17066377; (TS27, RNA in situ) PMID:17066377; 4 more
- Bmp4 (bone morphogenetic protein 4): (TS27, RNA in situ) PMID:17066377; (TS24, RNA in situ) PMID:17066377; 1 more
- Bmp5: (TS27, RNA in situ) PMID:17066377; (TS28, RNA in situ) PMID:17066377; 3 more
- Bmp6 (bone morphogenetic protein 6): (TS27, northern) PMID:2734307; (TS20, RNA in situ) PMID:17066377; 2 more
- Bmp7: (TS25, RNA in situ) PMID:7560881
- Bmp8a: (TS28, RT-PCR) PMID:31202927
- Bnip3: (TS28, RT-PCR) PMID:31202927
- Btla: (TS28, RT-PCR) PMID:31202927
- C1qtnf3: (TS21, RNA in situ) PMID:11071891
- C1s1: (TS23, RNA in situ) PMID:21267068
- Ca3: (TS28, RT-PCR) PMID:31202927
- Ca8: (TS28, RT-PCR) PMID:31202927
- Cadm1: (TS28, RT-PCR) PMID:31202927
- Calcr: (TS28, RT-PCR) PMID:20440000; (TS26, RT-PCR) PMID:31202927
- Ccdc80: (TS24, RNA in situ) PMID:15325258
- Cd200: (TS28, RT-PCR) PMID:31202927
- Cd48: (TS28, RT-PCR) PMID:31202927
- Cdh2: (TS23, RNA in situ) PMID:21267068
- Cdk3: (TS20, RNA in situ) PMID:11172011
- Ceacam1: (TS23, RNA in situ) PMID:2133556; (TS20, RNA in situ) PMID:2133556; 2 more
- Cenpo: (TS23, RNA in situ) PMID:21267068
- Cenpu: (TS28, RNA in situ) PMID:23724000; (TS27, RNA in situ) PMID:23724000
- Chac1: (TS28, RT-PCR) PMID:31202927
- Chrdl1: (TS20, RNA in situ) PMID:11401399
- Cisd1: (TS23, RNA in situ) PMID:21267068
- Clca2: (TS23, RNA in situ) PMID:21267068
- Clec2d: (TS27, RNA in situ) PMID:11278931; (TS28, immunohistochemistry) PMID:11278931; 2 more
- Clec4n: (TS28, RT-PCR) PMID:31202927
- Cnmd: (TS23, RNA in situ) PMID:21267068
- Col10a1: (TS28, immunohistochemistry) PMID:24419316; (TS27, immunohistochemistry) PMID:24419316
- Col11a1: (TS23, RNA in situ) PMID:9560475; (TS26, RT-PCR) PMID:8563024; 3 more
- Col11a2: (TS23, RNA in situ) PMID:9560475
- Col12a1: (TS28, western) PMID:8334298
- Col13a1: (TS28, RT-PCR) PMID:31202927
- Col14a1: (TS23, RNA in situ) PMID:21267068
- Col19a1: (TS26, RT-PCR) PMID:9202028
- Col1a1: (TS28, RT-PCR) PMID:18487609; (TS22, RNA in situ) PMID:8785585; 7 more
- Col1a2 (collagen, type I, alpha 2): (TS22, RNA in situ) PMID:8785585
- Col22a1: (TS28, RT-PCR) PMID:31202927
- Col2a1: (TS21, immunohistochemistry) PMID:1879364; (TS21, RNA in situ) PMID:8621736; 10 more
- Col5a1: (TS28, northern) PMID:15579311; (TS26, northern) PMID:9582436; 3 more
- Col5a2: (TS24, RNA in situ) PMID:1297453
- Col5a3: (TS24, immunohistochemistry) PMID:15908193; (TS24, RNA in situ) PMID:15908193; 1 more
- Col6a4: (TS27, RT-PCR) PMID:18276594
- Col6a6: (TS27, RT-PCR) PMID:18276594
- Ctsk: (TS28, northern) PMID:8814310; (TS28, RT-PCR) PMID:20440000; 2 more
- Cux1: (TS23, immunohistochemistry) PMID:1363085
- Cycs: (TS23, RNA in situ) PMID:21267068
- Cyp26b1: (TS27, RNA in situ) PMID:22019272
- Dkk1: (TS26, RT-PCR) PMID:22459449; (TS23, RT-PCR) PMID:22459449; 1 more
- Dkk2: (TS20, RNA in situ) PMID:16195809; (TS21, RNA in situ) PMID:16195809
- Dlx3: (TS27, knock-in reporter) PMID:24948010
- Dlx5: (TS28, northern) PMID:10075846; (TS23, RNA in situ) PMID:22547067
- Dmp1: (TS27, knock-in reporter) PMID:14514755; (TS24, RNA in situ) PMID:12369786; 2 more
- Dspp: (TS27, western) PMID:19001636
- Dtymk: (TS23, RNA in situ) PMID:21267068
- Edn2: (TS28, RT-PCR) PMID:31202927
- Efnb2: (TS23, knock-in reporter) PMID:23129351; (TS27, knock-in reporter) PMID:23129351
- Egln3: (TS28, RT-PCR) PMID:31202927
- Eif2b1: (TS23, RNA in situ) PMID:21267068
- Ephb1 (Eph receptor B1): (TS27, knock-in reporter) PMID:23129351
- Erg: (TS21, RNA in situ) PMID:10704859
- Ero1a: (TS28, RT-PCR) PMID:31202927
- Evc2 (EvC ciliary complex subunit 2): (TS23, knock-in reporter) PMID:27164562
- Eya4: (TS20, RNA in situ) PMID:9887327
- Fabp3: (TS28, RT-PCR) PMID:31202927
- Fas: (TS20, immunohistochemistry) PMID:16652108; (TS27, immunohistochemistry) PMID:16652108; 1 more
- Fasl: (TS27, immunohistochemistry) PMID:16652108; (TS23, immunohistochemistry) PMID:16652108
- Fat3: (TS28, RT-PCR) PMID:31202927
- Fcgr2b (Fc receptor, IgG, low affinity IIb): (TS28, RT-PCR) PMID:31202927
- Fgf18: (TS22, RNA in situ) PMID:16123981
- Fgf8: (TS23, RNA in situ) PMID:10381577
- Fgfr1: (TS21, RNA in situ) PMID:19389359; (TS26, RT-PCR) PMID:27756203; 5 more
- Fgfr2: (TS26, immunohistochemistry) PMID:27756203; (TS26, RNA in situ) PMID:12135917; 8 more
- Fgg: (TS23, RNA in situ) PMID:21267068
- Fgl2: (TS28, RT-PCR) PMID:31202927
- Fkbp10: (TS26, RT-PCR) PMID:39088537; (TS26, western) PMID:39088537
- Fkbp7: (TS23, RNA in situ) PMID:21267068
- Foxc1: (TS22, RNA in situ) PMID:33667029; (TS20, RNA in situ) PMID:9545561; 1 more
- Foxc2 (forkhead box C2): (TS22, RNA in situ) PMID:33667029
- Frem1: (TS22, RNA in situ) PMID:21931569
- Frzb: (TS23, RNA in situ) PMID:21267068
- Fxyd2: (TS23, RNA in situ) PMID:21267068
- Gdf3: (TS22, RNA in situ) PMID:1480182
- Gdf6 (growth differentiation factor 6): (TS23, RT-PCR) PMID:19389359; (TS22, RNA in situ) PMID:12915490
- Gja1: (TS26, RT-PCR) PMID:31202927
- Gja3: (TS26, RT-PCR) PMID:31202927
- Gja4: (TS26, RT-PCR) PMID:31202927
- Gja5: (TS26, RT-PCR) PMID:31202927
- Gjc1 (gap junction protein, gamma 1): (TS26, RT-PCR) PMID:31202927
- Gli3: (TS23, western) PMID:22547067
- Gnpnat1: (TS24, RNA in situ) PMID:10777580
- Gpr35: (TS28, RT-PCR) PMID:31202927
- Grem2: (TS26, RNA in situ) PMID:19073177
- Gsg1l (GSG1-like): (TS28, RT-PCR) PMID:31202927
- Gtf2h5: (TS23, RNA in situ) PMID:21267068
- H2-Ab1: (TS28, RT-PCR) PMID:31202927
- H2-T10: (TS23, RNA in situ) PMID:21267068
- H2-T22: (TS23, RNA in situ) PMID:21267068
- H4c14: (TS28, RT-PCR) PMID:18487609
- Haus1: (TS23, RNA in situ) PMID:21267068
- Hdac9: (TS28, RT-PCR) PMID:31202927
- Hhip: (TS28, RT-PCR) PMID:31202927
- Hif1a: (TS26, RT-PCR) PMID:22750006
- Hinfp: (TS22, knock-in reporter) PMID:21605641
- Hk2: (TS28, RT-PCR) PMID:31202927
- Hoxa7: (TS20, RNA in situ) PMID:7585967
- Hoxc5: (TS20, RNA in situ) PMID:7585967
- Hoxc6: (TS20, RNA in situ) PMID:7585967
- Hoxc8: (TS20, RNA in situ) PMID:7585967
- Hspa5 (heat shock protein family A (Hsp70) member 5): (TS26, RT-PCR) PMID:39088537; (TS26, western) PMID:39088537
- Htr2a: (TS25, immunohistochemistry) PMID:10978843
- Htr2b (5-hydroxytryptamine (serotonin) receptor 2B): (TS25, immunohistochemistry) PMID:10978843
- Ibsp: (TS26, RT-PCR) PMID:19458888; (TS26, RT-PCR) PMID:31202927; 3 more
- Ifitm5: (TS25, immunohistochemistry) PMID:23530031; (TS26, knock-in reporter) PMID:29174564; 2 more
- Ifngr1: (TS23, RNA in situ) PMID:21267068
- Ihh: (TS28, RT-PCR) PMID:31202927; (TS21, RNA in situ) PMID:16935278
- Ilf2: (TS23, RNA in situ) PMID:21267068
- Insc: (TS28, RT-PCR) PMID:31202927
- Itgb3: (TS28, RT-PCR) PMID:20440000
- Jag2 (jagged 2): (TS26, immunohistochemistry) PMID:9315665
- Jam3 (junction adhesion molecule 3): (TS23, RNA in situ) PMID:21267068
- Jmjd6: (TS23, RNA in situ) PMID:21267068
- Kcnf1: (TS28, RT-PCR) PMID:31202927
- Kif4: (TS23, RNA in situ) PMID:21267068
- Klhl30: (TS28, RT-PCR) PMID:31202927
- Lif: (TS22, RNase protection) PMID:7689430; (TS24, RNase protection) PMID:7689430
- Lipc (lipase C, hepatic type): (TS28, RT-PCR) PMID:31202927
- Lox: (TS26, RT-PCR) PMID:19458888
- Loxl1: (TS26, RT-PCR) PMID:19458888
- Loxl2 (lysyl oxidase-like 2): (TS26, RT-PCR) PMID:19458888
- Loxl3: (TS26, RT-PCR) PMID:19458888
- Loxl4: (TS26, RT-PCR) PMID:19458888
- Lrp4: (TS28, western) PMID:19936252; (TS28, RT-PCR) PMID:19936252
- Ltbp3: (TS24, RNA in situ) PMID:7730318; (TS21, RNA in situ) PMID:7730318
- Mak16: (TS23, RNA in situ) PMID:21267068
- Mamdc2: (TS28, RT-PCR) PMID:31202927
- Mapk14: (TS27, western) PMID:19389359
- Matn1: (TS27, western) PMID:11279097
- Matn2: (TS27, western) PMID:11279097
- Matn3: (TS27, western) PMID:11279097
- Matn4: (TS27, western) PMID:11279097
- Mcfd2: (TS23, RNA in situ) PMID:21267068
- Mef2c: (TS28, RT-PCR) PMID:31202927
- Mepe: (TS25, RT-PCR) PMID:19389359; (TS23, RT-PCR) PMID:19389359; 1 more
- Mgarp: (TS28, RT-PCR) PMID:31202927
- Mgp: (TS28, RNase protection) PMID:7754814
- Mia: (TS21, RNA in situ) PMID:8621736
- Micall2: (TS23, RNA in situ) PMID:21267068
- Mmp13: (TS24, RNA in situ) PMID:7669731; (TS26, RT-PCR) PMID:23185634
- Msmo1: (TS23, RNA in situ) PMID:21267068
- Msrb3: (TS23, RNA in situ) PMID:21267068
- Msx1 (msh homeobox 1): (TS23, RNA in situ) PMID:1685989
- Msx2: (TS23, RNA in situ) PMID:22547067; (TS20, RNA in situ) PMID:14597577
- Nell1: (TS27, immunohistochemistry) PMID:25376942; (TS20, immunohistochemistry) PMID:16652108; 2 more
- Ngef: (TS28, RT-PCR) PMID:31202927
- Nlk: (TS26, RNA in situ) PMID:20116374
- Nog (noggin): (TS23, RT-PCR) PMID:19389359; (TS24, immunohistochemistry) PMID:27756203; 3 more
- Notch1: (TS26, immunohistochemistry) PMID:9315665
- Npnt: (TS23, northern) PMID:19944102; (TS23, RNA in situ) PMID:19944102; 2 more
- Nrm: (TS23, RNA in situ) PMID:21267068
- Olfml3 (olfactomedin-like 3): (TS23, RNA in situ) PMID:21267068
- Os9: (TS23, RNA in situ) PMID:21267068
- Ostf1: (TS22, knock-in reporter) PMID:28936620
- P3h4: (TS27, western) PMID:23959653
- P4ha1: (TS28, RT-PCR) PMID:41999892; (TS28, RT-PCR) PMID:31202927; 2 more
- P4ha2 (procollagen-proline, 2-oxoglutarate 4-dioxygenase (proline 4-hydroxylase), alpha II polypeptide): (TS27, RT-PCR) PMID:41999892; (TS28, RT-PCR) PMID:41999892
- P4ha3: (TS28, RT-PCR) PMID:41999892; (TS27, RT-PCR) PMID:41999892
- Pak1ip1: (TS23, RNA in situ) PMID:21267068
- Panx1: (TS28, RT-PCR) PMID:31202927; (TS26, RT-PCR) PMID:31202927
- Panx2: (TS26, RT-PCR) PMID:31202927; (TS28, RT-PCR) PMID:31202927
- Panx3: (TS26, RT-PCR) PMID:31202927; (TS28, RT-PCR) PMID:31202927
- Pappa: (TS27, RT-PCR) PMID:14973274; (TS28, RT-PCR) PMID:21586553
- Pappa2: (TS28, RT-PCR) PMID:21586553
- Pdcd7: (TS23, RNA in situ) PMID:21267068
- Pde11a: (TS27, immunohistochemistry) PMID:33127481; (TS23, immunohistochemistry) PMID:33127481; 1 more
- Pdk1 (pyruvate dehydrogenase kinase, isoenzyme 1): (TS28, RT-PCR) PMID:31202927
- Phex: (TS27, northern) PMID:9524191; (TS28, immunohistochemistry) PMID:11811562; 8 more
- Phf21a: (TS25, RNA in situ) PMID:22770980
- Phospho1: (TS28, RT-PCR) PMID:31202927
- Plod2 (procollagen lysine, 2-oxoglutarate 5-dioxygenase 2): (TS26, RT-PCR) PMID:39088537; (TS26, western) PMID:39088537
- Plod3: (TS23, RNA in situ) PMID:21267068
- Polr3e: (TS23, RNA in situ) PMID:21267068
- Ppm1e: (TS28, RT-PCR) PMID:31202927
- Prelid2: (TS28, RT-PCR) PMID:31202927
- Prmt1: (TS23, RNA in situ) PMID:21267068
- Prr15: (TS28, RT-PCR) PMID:31202927
- Prrc1: (TS23, RNA in situ) PMID:21267068
- Psma3: (TS23, RNA in situ) PMID:21267068
- Ptch1: (TS21, RNA in situ) PMID:16935278
- Ptgs2: (TS26, western) PMID:29174564
- Ptn: (TS28, RT-PCR) PMID:9325176
- Ptprv: (TS27, RNase protection) PMID:8951793
- Ptprz1: (TS28, RT-PCR) PMID:31202927
- Rbm48: (TS23, RNA in situ) PMID:21267068
- Rcor2 (REST corepressor 2): (TS28, RT-PCR) PMID:31202927
- Rcsd1: (TS23, RNA in situ) PMID:21267068
- Rhbdl2 (rhomboid like 2): (TS28, RT-PCR) PMID:31202927
- Rhpn2: (TS28, RT-PCR) PMID:31202927
- Rpn1: (TS23, RNA in situ) PMID:21267068
- Rrs1: (TS23, RNA in situ) PMID:21267068
- Runx1: (TS28, knock-in reporter) PMID:12811823; (TS27, knock-in reporter) PMID:12811823
- Runx2: (TS24, RNA in situ) PMID:12369786; (TS25, RT-PCR) PMID:19389359; 16 more
- S100b: (TS24, immunohistochemistry) PMID:19679874
- Scube2: (TS20, RNA in situ) PMID:21822616
- Serpinh1: (TS26, western) PMID:39088537; (TS26, RT-PCR) PMID:39088537
- Sfrp2: (TS20, RNA in situ) PMID:9853965
- Sgms2: (TS28, RT-PCR) PMID:31202927
- Sh3gl1: (TS23, RNA in situ) PMID:21267068
- Sil1: (TS23, RNA in situ) PMID:21267068
- Skil: (TS28, RT-PCR) PMID:22767605
- Slc13a1: (TS28, RT-PCR) PMID:31202927; (TS23, RNA in situ) PMID:21267068
- Slc13a5: (TS28, RT-PCR) PMID:31202927
- Slc16a3: (TS28, RT-PCR) PMID:31202927
- Slc2a1: (TS26, RT-PCR) PMID:31202927; (TS28, RT-PCR) PMID:31202927
- Slc36a2 (solute carrier family 36 (proton/amino acid symporter), member 2): (TS28, RT-PCR) PMID:31202927
- Slc8a3: (TS28, RT-PCR) PMID:31202927
- Smad1: (TS23, western) PMID:22547067
- Smad5: (TS23, western) PMID:22547067
- Smad9: (TS23, western) PMID:22547067
- Smagp: (TS28, RT-PCR) PMID:31202927
- Smpd3: (TS28, RT-PCR) PMID:31202927
- Snx10: (TS28, RT-PCR) PMID:22174188; (TS25, immunohistochemistry) PMID:22174188
- Sost: (TS25, RT-PCR) PMID:19389359; (TS27, knock-in reporter) PMID:23994639; 3 more
- Sox11: (TS28, western) PMID:23888050; (TS28, RT-PCR) PMID:23888050
- Sox5: (TS20, RNA in situ) PMID:9755172
- Sox6: (TS20, RNA in situ) PMID:9755172
- Sox9: (TS21, RNA in situ) PMID:32800757; (TS22, RNA in situ) PMID:32800757; 1 more
- Sp7: (TS26, RT-PCR) PMID:22750006; (TS26, RT-PCR) PMID:23185634; 7 more
- Sparc (secreted acidic cysteine rich glycoprotein): (TS22, northern) PMID:3339096; (TS26, northern) PMID:3339096; 1 more
- Spp1: (TS22, RNA in situ) PMID:19389359; (TS23, RT-PCR) PMID:19389359; 8 more
- Ssr4: (TS23, RNA in situ) PMID:21267068
- Stbd1: (TS23, RNA in situ) PMID:21267068
- Stc1: (TS20, RNA in situ) PMID:11897801; (TS24, immunohistochemistry) PMID:11897801; 1 more
- Suco: (TS27, knock-in reporter) PMID:20440000
- Syt13: (TS23, RNA in situ) PMID:21267068
- Tbx15: (TS20, RNA in situ) PMID:15652702
- Tcf7: (TS28, RT-PCR) PMID:31202927
- Tent5a: (TS28, RT-PCR) PMID:26803617
- Tgfb1: (TS23, immunohistochemistry) PMID:3320058; (TS25, immunohistochemistry) PMID:1955457
- Tgfbr2: (TS21, immunohistochemistry) PMID:7641785; (TS20, immunohistochemistry) PMID:7641785
- Thbd: (TS23, RNA in situ) PMID:21267068
- Thumpd3: (TS23, RNA in situ) PMID:21267068
- Timp1: (TS23, RNA in situ) PMID:2120112; (TS23, RNA in situ) PMID:21267068; 2 more
- Timp2: (TS28, northern) PMID:11052264
- Timp3: (TS28, northern) PMID:11052264
- Tmed3: (TS23, RNA in situ) PMID:21267068
- Tmem119: (TS27, northern) PMID:20025746; (TS28, northern) PMID:20025746; 1 more
- Tmem214: (TS23, RNA in situ) PMID:21267068
- Tmem53: (TS24, RNA in situ) PMID:33824347; (TS27, RNA in situ) PMID:33824347
- Tnfrsf11b: (TS28, RT-PCR) PMID:20440000; (TS28, northern) PMID:9108485
- Tnfsf11 (tumor necrosis factor (ligand) superfamily, member 11): (TS28, RT-PCR) PMID:20440000; (TS26, RT-PCR) PMID:31202927
- Tnfsf9: (TS28, RT-PCR) PMID:31202927
- Tnn: (TS27, northern) PMID:17395156
- Trib3 (tribbles pseudokinase 3): (TS28, RT-PCR) PMID:31202927
- Trip4: (TS23, RNA in situ) PMID:21267068
- Trps1: (TS21, RNA in situ) PMID:18054290
- Twist1: (TS23, RT-PCR) PMID:19389359; (TS22, RNA in situ) PMID:19389359; 2 more
- Ube2ql1: (TS28, RT-PCR) PMID:31202927
- Ufc1: (TS23, RNA in situ) PMID:21267068
- Unc5b: (TS21, RNA in situ) PMID:31351040
- Vdr: (TS26, RT-PCR) PMID:22028889
- Vegfa: (TS26, RT-PCR) PMID:22110141
- Vkorc1: (TS23, RNA in situ) PMID:21267068
- Vldlr: (TS28, RT-PCR) PMID:31202927
- Vwa2: (TS27, RT-PCR) PMID:14506275
- Wfdc17: (TS28, RT-PCR) PMID:31202927
- Wnt9a: (TS22, RNA in situ) PMID:32800757
- Wwox: (TS28, RT-PCR) PMID:18487609
- Xbp1: (TS20, RNA in situ) PMID:7693055
- Zfp354c: (TS24, immunohistochemistry) PMID:12070276; (TS23, northern) PMID:12070276; 3 more
- Zfp422: (TS28, northern) PMID:12489153; (TS28, northern) PMID:12952191; 3 more
- Zfp449: (TS28, RT-PCR) PMID:25546433
- Zfp521: (TS28, northern) PMID:19095088

Identifier: EMAPA:17681
Parent terms: part of cranium
Child terms with annotated genes: temporal bone petrous part (178); basioccipital pre-cartilage condensation (11); basisphenoid pre-cartilage condensation (7); sphenoid bone pre-cartilage condensation (2); basioccipital cartilage condensation (12); basisphenoid cartilage condensation (12); exoccipital cartilage condensation (1); sphenoid bone (32); supraoccipital cartilage condensation (2); basioccipital bone (262); basisphenoid bone (271); exoccipital bone (168); foramen ovale of chondrocranium (4); foramen rotundum (1); jugular foramen (1); zygomatic bone (1); chondrocranium pre-cartilage condensation (23); chondrocranium cartilage condensation (40); chondrocranium bone (405); cranial suture (67); cranial synchondrosis (15)
